Organism: Homo sapiens
Source: Harmonizome dataset COSMIC Cell Line Gene CNV Profiles
Set type: cell line
Association: gene-cell line associations by copy number variation of gene across cell lines
Measurement: copy number variation by microarray

High copy number (294):
E2F6, LGSN, LINC00570, MIR4429, LRATD1, TNK2, WDR53, MIR3125, GREB1, LMLN, LOC220729, FBXO45, ANKRD18DP, RUBCN, BDH1, LOC100506474, RNF168, DRC9, FYTTD1, MIR4797, RPL35A, MELTF, MELTF-AS1, LRCH3, DLG1,
SDHAP1, MIR922, DLG1-AS1, PTP4A1, TM4SF19, LPIN1, ZDHHC19, LINC00885, LOC441155, SENP5, PIGZ, PIGX, NCBP2AS2, LINC00887, CEP19, TM4SF19-DYNLT2B, NCBP2, GP5, ATP13A3, SLC51A, ACAP2, LSG1, DYNLT2B, NTSR2, TRIB2,
MIR5692C1, CPN2, UBXN7, MIR4262, TFRC, MUC4, FAM43A, LRRC15, MUC20, PPP1R2, PAK2, PCYT1A, ST6GAL1, DGKG, ATP13A3-DT, TMEM44, ADIPOQ-AS1, TMEM44-AS1, XXYLT1, XXYLT1-AS2, LOC100507391, RPL39L, ADIPOQ, HES1, MIR4755,
SNORA4, HRG, EIF2S2, NMRAL2P, ASIP, MASP1, AHSG, SNORD2, SNORA81, LOC253573, RALY, RTP4, RTP1, EIF4A2, RFC4, TRA2B, DNAJB11, CRYGS, FETUB, TBCCD1, ETV5, MAP6D1, LIPH, SENP2, FAM131A,
ABCC5, IGF2BP2, ABCC5-AS1, CHRD, HTR3D, THPO, IGF2BP2-AS1, TMEM41A, POLR2H, CLCN2, DPPA2P3, PARL, YEATS2, TRPC4AP, ALG3, EHHADH-AS1, DVL3, EPHB3, HTR3C, HTR3E, EIF4G1, ECE2, AP2M1, KLHL24, MAGEF1,
ABCF3, PSMD2, AHCY, MIR1224, CAMK2N2, LOC647323, MAP3K13, MIR499B, MIR499A, EHHADH, EDEM2, EIF2B5, VWA5B2, SNHG33, SNORD66, MYH7B, C3orf70, ACSS2, KLHL6, GSS, MAP1LC3A, GGT7, VPS8, OPA1, OPA1-AS1,
NCOA6, B3GNT5, MIR644A, TP53INP2, NCEH1, HMGB3P1, RIPK2, DYNLRB1, MGC2889, PIGU, ATP13A5, ATP13A4, MCCC1, PLAAT1, ITCH, OSGIN2, LAMP3, ECT2, GHSR, TNFSF10, MCF2L2, LINC00534, DCUN1D1, ATP11B, SPATA16,
RPL22L1, DECR1, PIP4P2, CALB1, NBN, EIF5A2, MRPL47, CLDN11, SLC7A14, NLGN1, USP13, ACTL6A, NDUFB5, ZNF639, TNIK, PRKCI, MFN1, SEC62, GPR160, PEX5L, LOC100128164, SKIL, SLC2A2, GNB4, MIR569,
KCNMB3, TTC14, SNORD56, FXR1, PHC3, SAMD7, ZMAT3, LINC00578, CCDC39, FLJ46066, DNAJC19, KCNMB2, LRRC34, NBAS, LRRIQ4, LRRC31, PIK3CA, DDX1, MYNN, ACTRT3, TERC, MYCN, MYCNOS, LINGO2, ROCK2,
USP22, SDHAP2, DHRS7B, KCNJ12, TMEM11, MAP2K3, LINC01563, APOD, SLC25A51P1, CCDC144NL, MIR570, PYDC2, CCDC50, PHF3, CCDC144CP, CDRT15L2, ALDH3A1, LGALS9B, KRT16P3, SLC47A2, UTS2B, SPECC1, ULK2, LOC100287072, AKAP10,
OSTN, KNG1, ALDH3A2, SNAR-I, EYS, GMNC, BCL6, LOC100131635, RTP2, SST, MIR944, P3H2, IL1RAP, CLDN16, TPRG1-AS2, TMEM207, CLDN1, TP63, LPP-AS2, TPRG1, FLJ42393, MB21D2, LPP, SNORA63, FGF12,
TMEM212, PLD1, FNDC3B, TMEM64, NECAB1, NAALADL2, SERPINI2, TBL1XR1, SERPINI1, WDR49, SOX2, PDCD10, GOLIM4, SOX2-OT, ZBBX, MIR551B, EGFEM1P, MECOM, SNORA40

Low copy number (34):
SPATA12, IL17RD, APPL1, ARHGEF3-AS1, HESX1, ARHGEF3, FAM157A, CHD5, DMRT2, DMRT3, DOCK8, DOCK8-AS1, DMRT1, KANK1, DMD, IFNW1, IFNA21, IFNA4, IFNA17, IFNA16, IFNA10, IFNA7, IFNA14, IFNA22P, IFNA5,
LOC284344, KLHL9, ELAVL2, IFNA6, IFNA13, IFNA2, IFNA8, IFNA1, IFNE

Gene set: LC-1-SQ
A immortal human cell line cell that has the characteristics: Parent cell line of LC/sq-SFthe same patient as RCB0439 LC-F. Cell growth is slow. (Cell Line Ontology, CLO_0050045)
